GO term: ligand-gated calcium channel activity
Species: Drosophila melanogaster
Database: Gene Ontology annotations
Description: Enables the transmembrane transfer of a calcium ions by a channel that opens when a specific ligand has been bound by the channel complex or one of its constituent parts.
Identifier: GO:0099604
Parent terms: is a calcium channel activity; is a ligand-gated monoatomic cation channel activity
Child terms with annotated genes: intracellularly gated calcium channel activity (6); glutamate-gated calcium ion channel activity (6); pH-gated calcium channel activity (1)
Aspect: molecular function
Evidence codes: IDA direct assay

Genes annotated directly (4):
- Or7a (Odorant receptor 7a): enables, IDA PMID:30280229
- Or98a (Odorant receptor 98a): enables, IDA PMID:30280229
- Or94b (Odorant receptor 94b): enables, IDA PMID:30280229
- Or10a (Odorant receptor 10a): enables, IDA PMID:30280229

Further genes annotated to more specific terms (13):
- CG42638 (uncharacterized protein)
- GluRIIA (Glutamate receptor IIA)
- GluRIIB (Glutamate receptor IIB)
- GluRIIC (Glutamate receptor IIC)
- GluRIID (Glutamate receptor IID)
- GluRIIE (Glutamate receptor IIE)
- Itpr (Inositol 1,4,5,-trisphosphate receptor)
- KaiR1D (Kainate-type ionotropic glutamate receptor subunit 1D)
- Orco (Odorant receptor co-receptor)
- Recs1 (Recs1)
- RyR (Ryanodine receptor)
- TrpA1 (Transient receptor potential cation channel A1)
- Trpml (Transient receptor potential cation channel, mucolipin)
